# PID_TAP63_PATHWAY

Organism: Rattus norvegicus
Source: MSigDB C2, Enrichment Map gene sets
Note: members projected from human orthologs

Genes (46):
Itch, Gadd45a, Ada, Fdxr, Shh, Ogg1, Nqo1, Cdkn2a, Fas, Prkcd, Mfge8, Ikbkb, Serpinb5, Spata18, Igfbp3, Vdr, Clca2, Plk1, Flot2, Wwp1, Itgb4, Traf4, Tfap2c, Dhrs3, Smarcd3,
Perp, Chuk, Evpl, Aen, Dicer1, Cdkn1a, Gdf15, Pml, Tp63, Egr2, Itga3, Noc2l, Ssrp1, Bax, Mdm2, Cables1, Abl1, Jag1, Sspo, Sp1, Hbp1
